Disease: phytanoyl-CoA hydroxylase deficiency
Species: Homo sapiens
Database: GenCC gene-disease validity submissions
Identifier: MONDO:0100258

Genes (1):
- PHYH (phytanoyl-CoA 2-hydroxylase): definitive (autosomal recessive, ClinGen) PMID:9326939 PMID:9326940
